Organism: Caenorhabditis elegans
Source: WormBase phenotype annotations

Genes whose perturbation gives this phenotype (32):
- cdc-5L (Cell division cycle 5-like protein): (RNAi) WBPaper00005599
- cin-4 (DNA topoisomerase-like protein cin-4): (RNAi) WBPaper00005599
- dli-1 (Dynein light intermediate chain): (RNAi) WBPaper00005599
- dut-1 (dUTP diphosphatase): (RNAi) WBPaper00005599
- ima-2 (Importin subunit alpha-2): (RNAi) WBPaper00005599
- lig-1 (DNA ligase 1): (RNAi) WBPaper00005599
- lrr-1 (PIF1/LRR1 pleckstrin homology domain-containing protein): (RNAi) WBPaper00005599
- mcm-3 (DNA replication licensing factor MCM3): (RNAi) WBPaper00005599
- mcm-5 (DNA replication licensing factor mcm-5): (RNAi) WBPaper00005599
- mcm-6 (DNA replication licensing factor mcm-6): (RNAi) WBPaper00005599
- mcm-7 (DNA replication licensing factor MCM7): (RNAi) WBPaper00005599
- mel-28 (Protein mel-28): (RNAi) WBPaper00005599
- mesp-1 (MEiotic SPindle): (RNAi) WBPaper00005599
- mpk-1 (Mitogen-activated protein kinase mpk-1): (allele) WBPaper00035176
- npl-4.1 (Nuclear protein localization protein 4 homolog 1): (RNAi) WBPaper00005599
- npl-4.2 (Nuclear protein localization protein 4 homolog 2): (RNAi) WBPaper00005599
- npp-1 (Nucleoporin Nup54 alpha-helical domain-containing protein): (RNAi) WBPaper00005599
- pold-1 (DNA polymerase delta catalytic subunit): (RNAi) WBPaper00005599
- pri-1 (DNA primase small subunit): (RNAi) WBPaper00005599
- pri-2 (DNA primase large subunit): (RNAi) WBPaper00005599
- ran-3 (Regulator of chromosome condensation): (RNAi) WBPaper00005599
- rfc-1 (Replication factor C subunit 1): (RNAi) WBPaper00005599
- rfc-3 (Replication factor C subunit 3): (RNAi) WBPaper00005599
- rfc-4 (Replication factor C subunit 4): (RNAi) WBPaper00005599
- rnr-1 (Ribonucleoside-diphosphate reductase large subunit): (RNAi) WBPaper00005599
- rnr-2 (Ribonucleoside-diphosphate reductase small chain): (RNAi) WBPaper00005599
- rpa-1 (putative replication factor A 73 kDa subunit): (RNAi) WBPaper00005599
- rpb-11 (putative DNA-directed RNA polymerase II subunit RPB11): (RNAi) WBPaper00005599
- sds-22 (Protein phosphatase 1 regulatory subunit SDS22 homolog): (RNAi) WBPaper00005599
- sld-2 (Ribosome biogenesis protein NOP53): (RNAi) WBPaper00005599
- T24C4.5 (DNA primase): (RNAi) WBPaper00005599
- top-2 (DNA topoisomerase 2 top-2): (RNAi) WBPaper00005599

Phenotype: exaggerated asynchrony early emb
Asynchrony of the second division is exaggerated and P1 divides more slowly than normal.
Identifier: WBPhenotype:0001121
Parent terms: is a relative cell cycle timing defective early emb
